Organism: Drosophila melanogaster
Source: Alliance of Genome Resources disease annotations
Evidence codes: IEA electronic annotation

Associated genes (2):
- Orai (orai): implicated via orthology, IEA based on Orai1 (Mmu)
- Stim (Stromal interaction molecule): implicated via orthology, IEA based on STIM1 (Hsa), Stim1 (Mmu)

Disease: Stormorken syndrome
A blood platelet disease characterized by thrombocytopathy, thrombocytopenia, mild anemia, asplenia, tubular aggregate myopathy, miosis, headache, and ichthyosis. It has material basis in heterozygous mutation in the STM1 gene on chromosome 11p15. It has an autosomal dominant inheritance pattern.
Identifier: DOID:0060354
Synonyms: thrombocytopathy, asplenia, and miosis
Parent terms: is a autosomal dominant disease; is a ichthyosis; is a blood platelet disease; is a syndrome; is a dyslexia; is a migraine; is a Miosis
